Organism: Saccharomyces cerevisiae S288C
Source: Saccharomyces Genome Database phenotype annotations

Genes whose perturbation gives this phenotype (2):
- ELM1 (serine/threonine protein kinase ELM1): null, homozygous diploid PMID:8395007
- SKO1 (Sko1p): null, classical genetics PMID:18617996

Phenotype: cell shape: normal
The shape of the cell.
